Organism: Homo sapiens
Source: DisGeNET, curated associations
Class: Disease or Syndrome

Associated genes (7):
- CCND2 (cyclin D2): score 0.30; CTD; 1 papers
- THAS (thoracoabdominal syndrome): score 0.30; CTD; 1 papers
- SIN3A (SIN3 transcription regulator family member A): score 0.30; CTD; 1 papers
- HYDIN (HYDIN axonemal central pair apparatus protein): score 0.30; CTD; 2 papers
- IFT122 (intraflagellar transport 122): score 0.30; CTD; 1 papers
- CCDC88C (coiled-coil and HOOK domain protein 88C): score 0.30; CTD; 0 papers
- CRPPA (CDP-L-ribitol pyrophosphorylase A): score 0.30; CTD; 1 papers

Disease: Obstructive Hydrocephalus
UMLS: C0549423
